# EYA3

Organism: Homo sapiens
Source: Harmonizome dataset DEPOD Substrates of Phosphatases
Set type: phosphatase
Association: substrate-phosphatase associations from curation of literature and protein informatics databases
Measurement: association by data aggregation

EYA transcriptional coactivator and phosphatase 3. This gene encodes a member of the eyes absent (EYA) family of proteins. The encoded protein may act as a transcriptional activator and have a role during development. It can act as a mediator of chemoresistance and cell survival in Ewing sarcoma cells, where this gene is up-regulated via a micro-RNA that binds to the 3' UTR of the transcript. A similar protein in mice acts as a transcriptional activator. Alternative splicing of this gene results in multiple transcript variants. [provided by RefSeq, Sep 2013] (NCBI Entrez Gene Database, 2140)

Genes (2):
- H2AX (H2A.X variant histone)
- POLR2A (RNA polymerase II subunit A)

Link: http://www.koehn.embl.de/depod/showp.php?gene=EYA3
